# DNA ligase (NAD+) activity

Organism: Dictyostelium discoideum
Source: Gene Ontology annotations
Aspect: molecular function
Evidence codes: IEA electronic annotation

Catalysis of the reaction: NAD+ + deoxyribonucleotide(n) + deoxyribonucleotide(m) = AMP + nicotinamide nucleotide + deoxyribonucleotide(n+m).

Genes annotated directly (1):
- DDB_G0282299 (BRCT domain-containing protein): enables, IEA

Identifier: GO:0003911
Parent terms: is a DNA ligase activity
